# vascular neoplasm

Organism: Homo sapiens
Source: GenCC gene-disease validity submissions

Genes (1):
- GNA14 (G protein subunit alpha 14): strong (autosomal dominant, G2P) PMID:27476652

Identifier: MONDO:0024296
